Organism: Homo sapiens
Source: Enrichr library BioPlex 2017
Set type: proteins that physically interact with the named protein or belong to its complex
Resource: http://bioplex.hms.harvard.edu/

Genes (18):
- ARL4C (ARF like GTPase 4C)
- ATP1B4 (ATPase Na+/K+ transporting family member beta 4)
- BOC (BOC cell adhesion associated, oncogene regulated)
- CCL22 (C-C motif chemokine ligand 22)
- CEACAM21 (CEA cell adhesion molecule 21)
- CFB (complement factor B)
- DKKL1 (dickkopf like acrosomal protein 1)
- EPHA7 (EPH receptor A7)
- F9 (coagulation factor IX)
- LYPD4 (LY6/PLAUR domain containing 4)
- NAAA (N-acylethanolamine acid amidase)
- PLA2G10 (phospholipase A2 group X)
- SFTA2 (surfactant associated 2)
- SIAE (sialic acid acetylesterase)
- ST3GAL4 (ST3 beta-galactoside alpha-2,3-sialyltransferase 4)
- ST8SIA4 (ST8 alpha-N-acetyl-neuraminide alpha-2,8-sialyltransferase 4)
- TM2D3 (TM2 domain containing 3)
- TRAC (T cell receptor alpha constant)

Gene list: OAF
